Tonic - clonic seizures
Homo sapiens, DisGeNET, curated associations

UMLS: C0494475
Class: Disease or Syndrome

Associated genes (104):
- KCNQ2 (potassium voltage-gated channel subfamily Q member 2): score 0.42; CTD; 1 papers
- CDKL5 (cyclin dependent kinase like 5): score 0.41; CTD; 1 papers
- GAMT (guanidinoacetate N-methyltransferase): score 0.40; CTD; 1 papers
- INS (insulin): score 0.40; CTD; 2 papers
- KCNJ11 (potassium inwardly rectifying channel subfamily J member 11): score 0.40; CTD; 1 papers
- MECP2 (methyl-CpG binding protein 2): score 0.40; CTD; 1 papers
- POLG (DNA polymerase gamma, catalytic subunit): score 0.40; CTD; 2 papers
- SLC2A1 (solute carrier family 2 member 1): score 0.40; CTD; 3 papers
- TBCD (tubulin folding cofactor D): score 0.40; CTD; 1 papers
- PNKP (polynucleotide kinase 3'-phosphatase): score 0.40; CTD; 1 papers
- SLC12A5 (solute carrier family 12 member 5): score 0.40; CTD; 1 papers
- HCN1 (hyperpolarization activated cyclic nucleotide gated potassium channel 1): score 0.40; CTD; 1 papers
- APOE (apolipoprotein E): score 0.31; CTD; 1 papers
- CHRNA4 (cholinergic receptor nicotinic alpha 4 subunit): score 0.31; CTD; 2 papers
- IL6 (interleukin 6): score 0.31; CTD; 1 papers
- KCNA2 (potassium voltage-gated channel subfamily A member 2): score 0.31; CTD; 1 papers
- ABAT (4-aminobutyrate aminotransferase): score 0.30; CTD; 1 papers
- ACAT1 (acetyl-CoA acetyltransferase 1): score 0.30; CTD; 1 papers
- ACHE (acetylcholinesterase (Yt blood group)): score 0.30; CTD; 2 papers
- ADCYAP1 (adenylate cyclase activating polypeptide 1): score 0.30; CTD; 1 papers
- ADORA2A (adenosine A2a receptor): score 0.30; CTD; 1 papers
- ADRA1B (adrenoceptor alpha 1B): score 0.30; CTD; 1 papers
- AGT (angiotensinogen): score 0.30; CTD; 1 papers
- ALAD (aminolevulinate dehydratase): score 0.30; CTD; 1 papers
- ALPL (alkaline phosphatase, biomineralization associated): score 0.30; CTD; 2 papers
- APEX1 (apurinic/apyrimidinic endodeoxyribonuclease 1): score 0.30; CTD; 1 papers
- ATP7A (ATPase copper transporting alpha): score 0.30; CTD; 1 papers
- BCHE (butyrylcholinesterase): score 0.30; CTD; 3 papers
- BDNF (brain derived neurotrophic factor): score 0.30; CTD; 3 papers
- CAT (catalase): score 0.30; CTD; 3 papers
- CCK (cholecystokinin): score 0.30; CTD; 1 papers
- CHAT (choline O-acetyltransferase): score 0.30; CTD; 1 papers
- CHRM1 (cholinergic receptor muscarinic 1): score 0.30; CTD; 5 papers
- CHRNA3 (cholinergic receptor nicotinic alpha 3 subunit): score 0.30; CTD; 1 papers
- CHRNA5 (cholinergic receptor nicotinic alpha 5 subunit): score 0.30; CTD; 2 papers
- CHRNA7 (cholinergic receptor nicotinic alpha 7 subunit): score 0.30; CTD; 5 papers
- CHRNB4 (cholinergic receptor nicotinic beta 4 subunit): score 0.30; CTD; 2 papers
- CLU (clusterin): score 0.30; CTD; 1 papers
- ABCC2 (ATP binding cassette subfamily C member 2): score 0.30; CTD; 1 papers
- CNR1 (cannabinoid receptor 1): score 0.30; CTD; 1 papers
- CRH (corticotropin releasing hormone): score 0.30; CTD; 6 papers
- CYP11A1 (cytochrome P450 family 11 subfamily A member 1): score 0.30; CTD; 1 papers
- DRD1 (dopamine receptor D1): score 0.30; CTD; 2 papers
- DRD2 (dopamine receptor D2): score 0.30; CTD; 3 papers
- DRD3 (dopamine receptor D3): score 0.30; CTD; 1 papers
- FAAH (fatty acid amide hydrolase): score 0.30; CTD; 1 papers
- FGF2 (fibroblast growth factor 2): score 0.30; CTD; 1 papers
- FOXG1 (forkhead box G1): score 0.30; CTD; 1 papers
- FOS (Fos proto-oncogene, AP-1 transcription factor subunit): score 0.30; CTD; 4 papers
- GABRA5 (gamma-aminobutyric acid type A receptor subunit alpha5): score 0.30; CTD; 1 papers
- GAD2 (glutamate decarboxylase 2): score 0.30; CTD; 2 papers
- GNB3 (G protein subunit beta 3): score 0.30; CTD; 1 papers
- GRIA2 (glutamate ionotropic receptor AMPA type subunit 2): score 0.30; GENOMICS_ENGLAND; 1 papers
- GRIK1 (glutamate ionotropic receptor kainate type subunit 1): score 0.30; CTD; 1 papers
- HTR1A (5-hydroxytryptamine receptor 1A): score 0.30; CTD; 3 papers
- HTR1B (5-hydroxytryptamine receptor 1B): score 0.30; CTD; 1 papers
- IDH2 (isocitrate dehydrogenase (NADP(+)) 2): score 0.30; CTD; 1 papers
- IFNB1 (interferon beta 1): score 0.30; CTD; 1 papers
- IL1B (interleukin 1 beta): score 0.30; CTD; 1 papers
- IMPA1 (inositol monophosphatase 1): score 0.30; CTD; 1 papers
- LEP (leptin): score 0.30; CTD; 1 papers
- LETM1 (leucine zipper and EF-hand containing transmembrane protein 1): score 0.30; CTD; 1 papers
- MT3 (metallothionein 3): score 0.30; CTD; 1 papers
- NGF (nerve growth factor): score 0.30; CTD; 1 papers
- NGFR (nerve growth factor receptor): score 0.30; CTD; 1 papers
- NOS1 (nitric oxide synthase 1): score 0.30; CTD; 1 papers
- NOS2 (nitric oxide synthase 2): score 0.30; CTD; 1 papers
- NPY (neuropeptide Y): score 0.30; CTD; 3 papers
- OPRK1 (opioid receptor kappa 1): score 0.30; CTD; 2 papers
- OPRM1 (opioid receptor mu 1): score 0.30; CTD; 2 papers
- OXT (oxytocin/neurophysin I prepropeptide): score 0.30; CTD; 6 papers
- PAM (peptidylglycine alpha-amidating monooxygenase): score 0.30; CTD; 1 papers
- PDYN (prodynorphin): score 0.30; CTD; 1 papers
- POMC (proopiomelanocortin): score 0.30; CTD; 6 papers
- PRKCD (protein kinase C delta): score 0.30; CTD; 1 papers
- PTGS2 (prostaglandin-endoperoxide synthase 2): score 0.30; CTD; 1 papers
- PVALB (parvalbumin): score 0.30; CTD; 1 papers
- REST (RE1 silencing transcription factor): score 0.30; CTD; 1 papers
- SLC1A1 (solute carrier family 1 member 1): score 0.30; CTD; 1 papers
- SLC6A1 (solute carrier family 6 member 1): score 0.30; CTD; 1 papers
- SLC6A2 (solute carrier family 6 member 2): score 0.30; CTD; 1 papers
- SLC8A1 (solute carrier family 8 member A1): score 0.30; CTD; 1 papers
- SLC8A3 (solute carrier family 8 member A3): score 0.30; CTD; 1 papers
- SOD2 (superoxide dismutase 2): score 0.30; CTD; 1 papers
- SST (somatostatin): score 0.30; CTD; 3 papers
- SSTR2 (somatostatin receptor 2): score 0.30; CTD; 1 papers
- SYN2 (synapsin II): score 0.30; CTD; 1 papers
- TCF4 (transcription factor 4): score 0.30; CTD; 1 papers
- TRH (thyrotropin releasing hormone): score 0.30; CTD; 2 papers
- TSC1 (TSC complex subunit 1): score 0.30; CTD; 1 papers
- TSC2 (TSC complex subunit 2): score 0.30; CTD; 2 papers
- SLC30A1 (solute carrier family 30 member 1): score 0.30; CTD; 1 papers
- MPDZ (multiple PDZ domain crumbs cell polarity complex component): score 0.30; CTD; 1 papers
- NRP2 (neuropilin 2): score 0.30; CTD; 1 papers
- SIGMAR1 (sigma receptor chaperone 1): score 0.30; CTD; 1 papers
- MLC1 (modulator of VRAC current 1): score 0.30; GENOMICS_ENGLAND; 1 papers
- GHRL (ghrelin and obestatin prepropeptide): score 0.30; CTD; 1 papers
- RBFOX1 (RNA binding fox-1 homolog 1): score 0.30; CTD; 1 papers
- CNNM2 (cyclin and CBS domain divalent metal cation transport mediator 2): score 0.30; CTD; 1 papers
- PLPPR1 (phospholipid phosphatase related 1): score 0.30; CTD; 1 papers
- SLC17A7 (solute carrier family 17 member 7): score 0.30; CTD; 1 papers
- MIB1 (MIB E3 ubiquitin protein ligase 1): score 0.30; CTD; 1 papers
- PIGM (phosphatidylinositol glycan anchor biosynthesis class M): score 0.30; CTD; 1 papers
- D2HGDH (D-2-hydroxyglutarate dehydrogenase): score 0.30; GENOMICS_ENGLAND; 0 papers
